ARV1 (Homo sapiens): relations recorded in curated interaction databases

ARV1 interacts with ACVR1 (IntAct/BioGRID) [PMID 26186194, 28514442, 33961781]; ADRB2 (IntAct/BioGRID) [PMID 28298427]; APLNR (IntAct/BioGRID) [PMID 28514442, 33961781]; AQP6 (IntAct/BioGRID) [PMID 32296183]; ARL13B (BioGRID) [PMID 26186194]; AVPR2 (BioGRID) [PMID 33961781]; BSCL2 (BioGRID) [PMID 33961781]; C3AR1 (IntAct/BioGRID) [PMID 28514442, 33961781]; CCDC47 (BioGRID) [PMID 35271311]; CD1A (BioGRID) [PMID 33961781]; CD4 (IntAct/BioGRID) [PMID 28514442, 33961781]; CLEC2D (IntAct/BioGRID) [PMID 28514442, 33961781]; CREB1 (BioGRID) [PMID 26186194]; CREB3L1 (IntAct/BioGRID) [PMID 32296183]; DGCR2 (BioGRID) [PMID 33961781]; EBP (IntAct/BioGRID) [PMID 32296183]; ERGIC3 (BioGRID) [PMID 26186194]; FAM209A (IntAct/BioGRID) [PMID 32296183]; FAM234B (IntAct/BioGRID) [PMID 28514442, 33961781]; GPR152 (IntAct/BioGRID) [PMID 32296183]; GPR52 (BioGRID) [PMID 26186194]; GRPR (IntAct/BioGRID) [PMID 28514442, 33961781]; HCST (BioGRID) [PMID 33961781]; HLA-C (BioGRID) [PMID 26186194]; IL13RA2 (IntAct/BioGRID) [PMID 28514442, 33961781].
ARV1 interacts with IPPK (IntAct/BioGRID) [PMID 28514442, 33961781]; KCNMB3 (BioGRID) [PMID 33961781]; LDLRAD1 (BioGRID) [PMID 33961781]; LPAR1 (BioGRID) [PMID 26186194]; MFAP5 (BioGRID) [PMID 33961781]; MUC1 (IntAct/BioGRID) [PMID 32296183]; P2RX5 (IntAct/BioGRID) [PMID 28514442, 33961781]; POMK (IntAct/BioGRID) [PMID 26186194, 28514442]; PVR (IntAct/BioGRID) [PMID 28514442, 33961781]; RNASEK (IntAct/BioGRID) [PMID 32296183]; SCN3B (IntAct/BioGRID) [PMID 28514442, 32296183, 33961781]; SLC10A6 (IntAct/BioGRID) [PMID 32296183]; SLC22A2 (BioGRID) [PMID 33961781]; SLC22A9 (IntAct/BioGRID) [PMID 28514442, 33961781]; SLC5A6 (BioGRID) [PMID 33961781]; SMO (IntAct/BioGRID) [PMID 28298427]; SPRING1 (IntAct/BioGRID) [PMID 28514442, 33961781]; STK25 (BioGRID) [PMID 26186194]; SYP (IntAct/BioGRID) [PMID 28514442, 33961781]; TGFA (BioGRID) [PMID 33961781]; TGOLN2 (BioGRID) [PMID 35696571]; TLCD4 (IntAct/BioGRID) [PMID 32296183]; TMEM14B (IntAct/BioGRID) [PMID 32296183]; TMEM31 (BioGRID) [PMID 32296183]; TMX2 (IntAct/BioGRID) [PMID 32296183].
ARV1 interacts with TSPAN15 (BioGRID) [PMID 33961781]; TSPAN31 (BioGRID) [PMID 33961781]; TSPAN8 (BioGRID) [PMID 33961781]; UBC (BioGRID) [PMID 16196087].